Glial filament
Homo sapiens, Enrichr library Jensen COMPARTMENTS

Set type: proteins located in a subcellular compartment
Resource: http://compartments.jensenlab.org/

Genes (62):
- ANXA2 (annexin A2)
- ARC (activity regulated cytoskeleton associated protein)
- ARHGDIA (Rho GDP dissociation inhibitor alpha)
- ATP2B3 (ATPase plasma membrane Ca2+ transporting 3)
- CHGA (chromogranin A)
- CHKA (choline kinase alpha)
- CHRM2 (cholinergic receptor muscarinic 2)
- CHRM3 (cholinergic receptor muscarinic 3)
- CKS1B (CDC28 protein kinase regulatory subunit 1B)
- CKS1BP7 (CDC28 protein kinase regulatory subunit 1B pseudogene 7)
- CNTN2 (contactin 2)
- CRIPTO (cripto, EGF-CFC family member)
- CSNK2B (casein kinase 2 beta)
- CYBRD1 (cytochrome b reductase 1)
- DLK1 (delta like non-canonical Notch ligand 1)
- DNM2 (dynamin 2)
- DSP (desmoplakin)
- EZR (ezrin)
- FAS-AS1 (FAS antisense RNA 1)
- FPR1 (formyl peptide receptor 1)
- GFAP (glial fibrillary acidic protein)
- GFPT1 (glutamine--fructose-6-phosphate transaminase 1)
- GRIK4 (glutamate ionotropic receptor kainate type subunit 4)
- GRP (gastrin releasing peptide)
- HNRNPL (heterogeneous nuclear ribonucleoprotein L)
- IFNB1 (interferon beta 1)
- KL (klotho)
- KRT17 (keratin 17)
- KRT4 (keratin 4)
- KRT7 (keratin 7)
- KRT8 (keratin 8)
- MAP2 (microtubule associated protein 2)
- MBL2 (mannose binding lectin 2)
- MBP (myelin basic protein)
- MYBPH (myosin binding protein H)
- MYOC (myocilin)
- NEFH (neurofilament heavy chain)
- NEO1 (neogenin 1)
- NES (nestin)
- NTN1 (netrin 1)
- PADI1 (peptidyl arginine deiminase 1)
- PADI2 (peptidyl arginine deiminase 2)
- PADI3 (peptidyl arginine deiminase 3)
- QPRT (quinolinate phosphoribosyltransferase)
- RBFOX3 (RNA binding fox-1 homolog 3)
- S100A1 (S100 calcium binding protein A1)
- S100B (S100 calcium binding protein B)
- SALL1 (spalt like transcription factor 1)
- SLC11A2 (solute carrier family 11 member 2)
- SLC6A1 (solute carrier family 6 member 1)
- SLC6A11 (solute carrier family 6 member 11)
- SLC6A13 (solute carrier family 6 member 13)
- SNRNP40 (small nuclear ribonucleoprotein U5 subunit 40)
- SYP (synaptophysin)
- TAC1 (tachykinin precursor 1)
- TGM1 (transglutaminase 1)
- TGM3 (transglutaminase 3)
- TGM4 (transglutaminase 4)
- TMOD4 (tropomodulin 4)
- VIM (vimentin)
- VPS72 (vacuolar protein sorting 72 homolog)
- YWHAG (tyrosine 3-monooxygenase/tryptophan 5-monooxygenase activation protein gamma)
